Organism: Homo sapiens
Source: Enrichr library Rummagene kinases
Set type: gene sets mined from supplementary tables of open-access papers
Resource: https://rummagene.com/

Genes (40):
STK24 STK25 STK3 STK31 STK32A STK32B STK32C STK33 STK35 STK36 STK38 STK38L STK39 STK4 STK40 STMN1 STMN2 STMN3 STMN4 STMND1 STOM STOML1 STOML2 STOML3 STON1
STON1-GTF2A1L STON2 STOX1 STOX2 STPG1 STPG2 STRA6 STRA8 STRADA STRADB STRAP STRBP STRC STRCP1 WHR1

Set: PMC10247733-41408 2023 863 MOESM2 ESM.pdf-495-STK17B STK17B
Study: PMC10247733
